FAM27E3 (Homo sapiens): relations recorded in curated interaction databases

FAM27E3 interacts with APP (BioGRID) [PMID 21244100]; CCDC85B (BioGRID) [PMID 16189514]; CDC25C (IntAct/BioGRID) [PMID 27880917]; IRS4 (IntAct/BioGRID) [PMID 25036637]; KRT40 (IntAct/BioGRID) [PMID 25416956]; KRTAP10-3 (BioGRID) [PMID 25416956]; KRTAP10-7 (IntAct/BioGRID) [PMID 25416956]; KRTAP10-8 (IntAct/BioGRID) [PMID 25416956]; KRTAP12-2 (IntAct/BioGRID) [PMID 25416956]; KRTAP4-12 (BioGRID) [PMID 16189514]; LRRK2 (IntAct) [PMID 24947832]; MDFI (IntAct/BioGRID) [PMID 16189514, 25416956]; PRNP (IntAct/BioGRID) [PMID 18482256].